Gene set: NCI-H2171
Species: Homo sapiens
Database: Harmonizome dataset Klijn et al., Nat. Biotechnol., 2015 Cell Line Gene Mutation Profiles
Description: disease: carcinoma; small cell lung cancer (lung primary) (Cell Line Ontology, CLO_0008060)
Set type: cell line
Association: gene-cell line associations by mutation of gene in cell line
Measurement: single nucleotide polymorphism by microarray

Genes (137):
ABHD12 ACSF2 ADAM22 ADCY1 AGRN ANKEF1 ANKIB1 APBA1 APBA2 ARFGEF3 ATG2B BRWD3 C10orf88 CACNA2D4 CAMTA1 CARM1 CCDC102A CD8B CDC5L CECR2 CEMIP2 CENPQ CFAP61 CHD5 CLSPN
CNST COL9A2 COMP COPS9 CTCF D2HGDH DACT1 DCX DDIAS DIDO1 DNAH17 DNHD1 DOCK3 DOCK4 DZANK1 EFCAB3 EME2 EXD3 FAM222A FARP1 FBL FIBP FLYWCH2 FRAS1 GALK2
GANAB GON4L GPC5 GSPT2 GTF2E1 HELZ2 IFT20 ITCH ITGA7 KDM2A KIF1A KMT2D LRPPRC LRRK2 LYST MAN1B1 MARCKS MBD5 MELTF MICU1 MOSPD2 MTHFR MUC20 MXRA8 MYO5A
N4BP2L2 NACC1 NCAPG2 NELFA OLFM4 PAK1IP1 PARD6G PAXIP1 PCID2 PCNT PCNX1 PDZD7 PDZD8 PEG10 PHF13 PHRF1 PLA2G4F PLCD3 PLPP7 PLXNA2 PLXNB2 PMFBP1 POGLUT3 POLR2M PRNP
PTPRD RALGAPA2 RB1 RING1 RNF115 RPTOR RREB1 SAMTOR SECISBP2 SERINC2 SERPINF1 SEZ6L SLC52A2 SLC9A6 SMARCC1 SNX14 ST6GALNAC3 STARD9 TECPR1 TENT4A TMEM121B TP53 TRAF1 TTLL9 UBQLN2
UGGT2 UGT3A2 USP42 VWA1 WBP2 ZDBF2 ZDHHC11 ZFR ZNF227 ZNF521 ZNF778 ZPR1
